Organism: Homo sapiens
Source: Enrichr library Rummagene signatures
Set type: gene sets mined from supplementary tables of open-access papers
Resource: https://rummagene.com/

Labelled up (572):
UGT2B17, PNLIPRP1, ERP27, DES, BRSK2, GDF1, GPR119, CHGA, KCNC2, UCN3, KLRG2, KL, DNAI2, HPR, CASKIN1, TSPYL6, DACH2, IRX1, CPA2, UNC79, NCAM1, SMYD1, RTBDN, HCN4, MMD2,
POMC, SFTPC, CCKBR, TPH2, SYT5, CASTOR2, CACNA1A, PNLIPRP2, ASPDH, TBC1D21, PRR18, NXF2, FAM131C, ACTL6B, MYT1L, KHDRBS2, ASCL1, NKX6-3, BPIFB2, SPACA3, TSPEAR, SLITRK1, PRSS1, KIF1A, KLK1,
RNF182, ARG1, SERPINA11, CACNG2, BRINP2, CDH9, BANF2, HS6ST3, PRODH2, SLC18A3, FEV, MPPED1, CELA2B, ADAM2, SCGN, TMEM179, UGT2B10, FGA, CLVS1, ACMSD, CALY, PM20D1, KLHL41, PLPPR3, DMRTC1,
HS3ST4, RIPPLY2, VTN, KCNB1, CSN2, DLK1, CELF5, NEUROD2, RUNDC3A, KISS1R, VWA5B2, IAPP, SLITRK2, SHISA9, APOF, SYT4, CUX2, GCK, SERTM1, SLC10A2, IL4, RIMBP2, CFC1, MAGEA3, MBD3L1,
SERPINA10, CMTM5, TCEAL5, ASTN1, ATP2B2, CTRB2, GHRHR, AMBN, MGAT4C, C1QL1, NXF2B, PNLIP, UGT2B7, RFPL4A, MRAP, CELF3, GABRG3, TTR, CNTN5, MAGEA1, FBLL1, LRRC4B, ARX, SBK2, CFC1B,
SLC12A5, SPATA4, FSTL4, HAO1, PRPH, CPLX2, MAGEA4, RPRML, GLRA2, MEP1B, TMPRSS6, STXBP5L, MAGEA10, GC, PCSK1N, CELA3A, SYCN, BSN, CTXN2, TLCD3B, SLC38A8, KCNA4, TRPM5, ADCY8, LRRC7,
TAT, MAST1, SLIT1, OLIG2, ABCC8, DSCAM, GABRB1, GSTA5, TMEM132D, GPR149, POU3F2, TRPC7, EFNB3, CPA1, ALK, MYT1, DNAI1, CT45A3, OTP, WNT4, CT45A6, MAPK4, GLB1L3, CACNA1B, ST18,
CTNNA2, GABRG2, HAPLN2, GRIA2, ADCYAP1R1, VGF, EIF4E1B, EPHA5, NKAIN1, CA10, PIPOX, GLYATL3, ZMAT4, TACR2, SLC35F4, DISP3, SCGB3A1, CT45A10, FTCD, SELENOV, ELANE, HP, ATCAY, SCG2, TMEM63C,
RBFOX3, ADGRF3, REG1A, SST, SCGB1C1, GPHA2, PPP1R42, MYL7, DSCAML1, IGSF1, COL2A1, AMER2, SNAP25, GP2, MAGEA11, SPEF1, RDH12, GAST, SRARP, CHRNA2, PTPRT, CAMK2B, LRRC10B, KCNH6, SCG5,
DNER, MAGEA9B, SAG, LIN28B, AQP12A, DNASE2B, CAMK2N2, LRRC24, CT45A8, GRIN2C, SYP, SLC22A10, CYP2F2P, DYDC1, PGPEP1L, PCP4, AMY1C, EDN3, S100A1, CDHR3, SCGB2A2, LHFPL4, GHRH, AMY2B, CASTOR3P,
AQP12B, MAPT, PRTN3, SFTPB, GRIK5, RFPL4AL1, CARTPT, TAFA4, CYP46A1, LGI1, B3GAT1, ZFR2, MYH1, UGT2B4, DHRS2, SALL3, MAGEA2B, KCTD4, VSTM2A, BEND2, SLC22A17, PRSS2, CT45A7, AGT, CFAP107,
ADGRB3, DDX25, HAND1, ASGR2, SEC14L3, KCNH5, TAGLN3, SPATA16, SRRM4, UGT2B15, MAGEA12, APOH, FMN2, SERPINI2, FAM163A, CELA2A, SLC6A18, RFPL1, INSM1, ATP12A, CFAP52, KCNK16, CDK5R2, SLC7A14, KLKB1,
GSTA3, SEBOX, FIGLA, RND2, NLRP5, SH3GL3, GRM1, KCNN1, SCGB2A1, CFAP61, COL20A1, AMY1A, GDAP1L1, RADIL, PTF1A, ATP1A3, CELF4, SLC17A2, ADCY1, SOX1, CTRL, ASB15, MARCHF10, FRRS1L, CHGB,
RADX, UGT2B28, TMED6, VAT1L, ZSWIM2, KRT40, KRTAP17-1, HAP1, FGB, GSTA1, UNC80, C8G, SERPIND1, F7, PRLR, GPR6, KCNH3, SCRT2, SCG3, ARHGAP36, NXPH4, TFAP2B, CSN3, RFPL3, RBPJL,
TTYH1, PABPC1L2B, PTPRN, HTR5A, ARPP21, EPO, MORC1, ELAVL3, KLB, HS3ST6, LKAAEAR1, ASCL2, NKX2-4, DNAH9, IRX2, MORN5, GRIA1, FGF17, CDH10, REG3G, SVOP, NSG2, CELA3B, DGKK, BEX1,
OGDHL, INA, INSL5, NHLH2, MAP3K15, LGI3, IL17F, MARCHF4, CNTNAP4, TMEM145, SLC38A4, SPTBN4, RFX6, BTBD17, GBX1, PGA5, KCNC1, SLC29A4, CT45A2, REG1B, SLC8A3, SPATS1, ST8SIA3, FAM135B, GSTA2,
SNTG1, SHISA7, SEZ6L, TMEFF2, MAGEA8, NR0B1, CRYBA2, THRSP, TSPYL1, MAGEA6, ADGB, RLBP1, TMEM59L, DRD2, PRSS3P2, SPINK8, NKX2-2, CALCA, MAGEA9, CACNA2D2, CLGN, KCNA5, TMEM190, REEP2, NECAB2,
SPX, SPAG6, DCX, APLP1, PIP, ADGRV1, TGM3, CT45A9, HRH3, MSI1, CCKAR, PHF21B, HCN2, GPR179, AFM, SLC6A4, FRMPD1, ACTG2, NUP210L, AMER3, GAD2, SSTR2, SYNM, RIIAD1, ASIC4,
ANKS1B, ABCC12, CPB2, SLC35F3, CHRNB2, PRSS3, PPP4R4, CHRNA4, PCSK1, INSM2, MT3, LHX5, AP3B2, KCNK3, RFPL2, MYF5, RTN1, COX6A2, PCSK2, CRYGD, MAPK8IP2, SNAP91, TRPM3, TSBP1, PRR35,
AMY1B, KRTAP3-3, CLPS, ADGRA1, TMEM196, ACTL9, COL11A2, CHD5, SP8, ACSL6, PLPPR1, IQSEC3, PEG3, CYP2F1, PGA3, PGA4, KCNQ2, PLA2G1B, UGT2B11, NOL4, DPP6, CA6, SPOCK3, NELL1, SNCB,
ASB5, UNC13A, BPIFA2, DIRAS1, ZPBP, ANKRD7, POU4F2, GJD2, SERPINA6, MAS1, BEX2, MAGEA2, SEZ6, SCGB1C2, PCDH15, IL9, ART3, XKR7, CT45A5, PCDHA5, F10, DUSP26, CNIH2, FYB2, FOXN4,
CSN1S1, AVPR1B, NCAN, SLC32A1, SNORC, GNMT, LY6H, CALB1, CPB1, C8B, CABP7, CLDN22, CDH12, PAPPA2, CDH4, SLC22A25, PLA2G2A, SLC6A13, PCDH8, PCDHA6, MTUS2, PPP1R1A, AQP8, NEUROD4, CTRB1,
MARCHF11, OR2K2, GNAT1, CTRC, CT45A1, GPR142, ZDHHC22, BPIFB6, PCDHA8, DMRTC1B, AMY2A, SSTR3, GABRA1, MYO18B, RIMS2, PDIA2, SLC8A2, SLC22A9, CAPSL, SLC1A6, FAM184B, PCDHA1

Gene list: PMC8034723-pone.0248984.s003.xlsx-PAAD-lowELF4 Up Genes-Hugo Symbol
Study: PMC8034723
